GO term: glycosphingolipid metabolic process
Species: Rattus norvegicus
Database: Gene Ontology annotations
Description: The chemical reactions and pathways involving glycosphingolipids, any compound with residues of sphingoid and at least one monosaccharide.
Identifier: GO:0006687
Synonyms: glycosphingolipid metabolism
Parent terms: is a glycolipid metabolic process; is a sphingolipid metabolic process
Child terms with annotated genes: ganglioside metabolic process (28); globoside metabolic process (3); glycosylceramide metabolic process (16); glycosphingolipid biosynthetic process (32); glycosphingolipid catabolic process (16)
Aspect: biological process
Evidence codes: IDA direct assay; ISO sequence orthology; ISS sequence or structural similarity

Genes annotated directly (4):
- St6galnac3 (ST6 N-acetylgalactosaminide alpha-2,6-sialyltransferase 3): involved in, ISO
- St6galnac6 (ST6 N-acetylgalactosaminide alpha-2,6-sialyltransferase 6): involved in, ISO
- B4galnt1 (beta-1,4-N-acetyl-galactosaminyl transferase 1): acts upstream of or within, ISO | involved in, IDA PMID:3140234
- Abca2 (ATP binding cassette subfamily A member 2): involved in, ISS; ISO

Genes annotated directly: acts upstream of or within, ISO (5):
- Bax (BCL2 associated X, apoptosis regulator)
- Crem (cAMP responsive element modulator)
- Kit (KIT proto-oncogene receptor tyrosine kinase)
- Map7 (microtubule-associated protein 7)
- Hexb (hexosaminidase subunit beta)

Further genes annotated to more specific terms (50):
A3galt2 A4galt Arsa B3galt1 B3galt2 B3galt4 B4galt3 B4galt4 B4galt5 B4galt6 Cers2 Cln6 Degs1 Fa2h Fut4 Fut9 Gal3st1 Galc Gba1 Gba2 Gba3 Gla Glb1 Gm2a Hexa
Itgb8 Kdsr Lct Naglu Neu1 Neu2 Neu3 Neu4 Plekha8 Psap Sptlc1 Sptlc2 Sptssa St3gal1 St3gal2 St3gal3 St6galnac5 St8sia2 St8sia3 St8sia4 St8sia5 St8sia6 Tm9sf2 Ugcg Ugt8
